Organism: Mus musculus
Source: miEAA, GO Annotations indirect mature

microRNAs (3):
mmu-miR-223-3p, mmu-miR-7b-5p, mmu-miR-324-3p

microRNA set: negative regulation of GTP binding (GO:1904425)
